Set: PMC11119800__F5
Species: Homo sapiens
Database: Harmonizome dataset PFOCR Pathway Figure Associations 2024
Description: Biological function of OGT in HCC (Pathway Figure Optical Character Recognition, )
Study: PMC11119800
Link: https://pfocr.wikipathways.org/figures/PMC11119800__F5.html
Set type: pathway
Association: protein-pathway associations extracted from figures in published literature
Measurement: association by literature curation

Genes (14):
- AGER (advanced glycosylation end-product specific receptor)
- CBS (cystathionine beta-synthase)
- CDH1 (cadherin 1)
- CTNNB1 (catenin beta 1)
- EIF4E (eukaryotic translation initiation factor 4E)
- FOXA2 (forkhead box A2)
- KAT5 (lysine acetyltransferase 5)
- MMP14 (matrix metallopeptidase 14)
- MMP9 (matrix metallopeptidase 9)
- MTOR (mechanistic target of rapamycin kinase)
- OGT (O-linked N-acetylglucosamine (GlcNAc) transferase)
- RANBP2 (RAN binding protein 2)
- RIPK3 (receptor interacting serine/threonine kinase 3)
- RUNX2 (RUNX family transcription factor 2)
